histone deacetylase binding (GO:0042826)
Caenorhabditis elegans, WormEnrichr library GO Molecular Function GeneRIF

Set type: genes linked to the term through PubMed papers that mention both

Genes (23):
aak-2 arl-13 arl-3 ctbp-1 daf-16 eaf-1 egl-4 fos-1 ftt-2 hda-1 hmg-1.2 hsp-16.1 kin-29 let-418 lin-53 lin-61 nphp-2 par-5 pha-4 sir-2.1 spr-5 tam-1 xnp-1
